Organism: Schizosaccharomyces pombe
Source: PomBase single-locus phenotype annotations

Genes whose perturbation gives this phenotype (2):
- nup132 (nucleoporin, WD repeat Nup132): nup132delta (deletion, microscopy) PMID:26483559
- sgo1 (shugoshin Sgo1): sgo1delta (deletion, microscopy) PMID:14972679

Further genes annotated to more specific terms (25):
- dcc1 (Ctf18 RFC-like complex subunit Dcc1)
- akr1 (palmitoyltransferase Akr1)
- hta1 (histone H2A alpha)
- csm1 (microtubule-site clamp monopolin complex subunit Csm1/Pcs1)
- rec12 (DNA topoisomerase type II (DSB-forming) Rec12/Spo11)
- hta2 (histone H2A beta)
- tht1 (nuclear membrane protein Tht1)
- pds5 (sister chromatid cohesion factor Pds5)
- fta2 (CENP-P family protein Fta2)
- rec8 (meiotic cohesin complex kleisin subunit Rec8)
- mde4 (microtubule-site clamp monopolin complex subunit Mde4)
- klp6 (kinesin-8 family plus-end directed microtubule motor Klp6)
- rec11 (meiotic cohesin complex STAG protein Rec11)
- bub3 (mitotic spindle checkpoint WD repeat protein Bub3)
- swi6 (heterochromatin (HP1) family chromodomain protein Swi6)
- rec7 (meiotic recombination protein Rec7)
- bub1 (protein kinase Bub1)
- par1 (serine/threonine protein phosphatase PP2A regulatory subunit B-56 Par1)
- mph1 (dual-specificity protein kinase Mph1)
- ctf8 (DNA replication factor C complex subunit Ctf8)
- moa1 (meikin)
- sey1 (GTP-binding protein Sey1)
- spo6 (Spo4-Spo6 kinase complex regulatory subunit Spo6)
- ark1 (aurora kinase)
- cnp3 (centromere protein)

Phenotype: abnormal meiotic sister chromatid segregation
A cellular process phenotype in which meiotic sister chromatid segregation is abnormal. Meiotic sister chromatid segregation is the process in which sister chromatids are organized and then physically separated and randomly apportioned to two sets during the second division of the meiotic cell cycle.
Identifier: FYPO:0005509
Synonyms: abnormal sister chromatid segregation during meiosis II
Parent terms: is a abnormal meiosis; is a abnormal meiotic chromosome segregation
Child terms with annotated genes: sister chromatid nondisjunction at meiosis II (19); lagging chromosomes during meiosis II (3); decreased meiotic sister chromatid separation (1); equational sister chromatid separation at meiosis I (13)
